Years of cough on most days 22503 raw
Homo sapiens, Enrichr library UK Biobank GWAS v1

Set type: genes mapped to variants associated with a trait
Resource: https://www.ukbiobank.ac.uk/tag/gwas/

Genes (13):
SETMAR GUCY1A1 NEGR1 SLC24A3 STEAP1B DYM NOX3 SNTG2 LMO4 SPACA7 TTC12 DNAJC5 DPF3
